autosomal recessive intellectual developmental disorder 68
Danio rerio, Alliance of Genome Resources disease annotations

An autosomal recessive intellectual developmental disorder that has material basis in homozygous mutation in the TRMT1 gene on chromosome 19p13.

Identifier: DOID:0081229
Synonyms: mental retardation, autosomal recessive 68; MRT68; TRMT1-related condition
Parent terms: is a autosomal recessive intellectual developmental disorder
Evidence codes: IEA electronic annotation

Associated genes (1):
- trmt1 (tRNA methyltransferase 1): implicated via orthology, IEA based on TRMT1 (Hsa)
